Cap Myopathy
Homo sapiens, Harmonizome dataset DisGeNET Gene-Disease Associations

Link: https://www.disgenet.org/browser/0/1/0/C3710589
Set type: disease
Association: gene-disease associations curated from genetic association studies
Measurement: genetic association by data aggregation from genome-wide association and other genetic association studies

Genes (9):
- SELENON (selenoprotein N)
- TPM1 (tropomyosin 1)
- ACTB (actin beta)
- TPM3 (tropomyosin 3)
- ACTA1 (actin alpha 1, skeletal muscle)
- BMI1 (BMI1 proto-oncogene, polycomb ring finger)
- TPM2 (tropomyosin 2)
- NEB (nebulin)
- MYPN (myopalladin)
